Organism: Homo sapiens
Source: Rat Genome Database disease ontology annotations
Evidence codes: IAGP association of genotype and phenotype

Genes annotated directly (1):
- KMT2C (lysine methyltransferase 2C): IAGP from ClinVar PMID:27993330

Further genes annotated to more specific terms (6):
ASXL1, BCOR, EZHIP, KMT2D, SMC1A, U2AF1

Disease: posterior fossa ependymoma
A high grade ependymoma that is located within the posterior fossa.
Identifier: DOID:0080889
Parent terms: is a high grade ependymoma
Child terms with annotated genes: posterior fossa group A ependymoma (5); posterior fossa group B ependymoma (1)
